ZNF740 (zinc finger protein 740)
Homo sapiens, ChEA3, Enrichr query co-occurrence library

Content: the 300 genes that most often appear with the factor in gene lists submitted for enrichment analysis

Co-occurring genes (298):
NCOA3, EGR1, CTDSP2, PDPK1, SRCAP, PXDN, FOSL2, HHAT, BHLHE40, DDIT4, SP1, ITM2C, LRIG1, NFIB, TRAF3, KDM6B, KLF13, HOOK2, NR2C2, BAZ2A, UBTF, FOXP1, KLF6, ZFHX3, ZFP36L2,
BTG2, CHD6, PRKCSH, SLC38A2, TXNIP, FOXO3, TNRC6B, THRA, IVNS1ABP, EPRS1, FEM1C, SH3PXD2A, NFAT5, COLEC11, RREB1, ZFP36L1, JUN, MLLT6, BTG1, PATZ1, PIGU, ARID5B, JUNB, HNRNPU, ZKSCAN1,
NR3C1, KMT2A, KDM3A, PKN1, STAT3, MTHFR, BPTF, BCL2L11, GATAD2B, NCOR2, DNPEP, FOS, NFIA, ARRDC3, CHD9, CELSR1, KLF3, JARID2, GLUL, CREB1, ETV6, NUMA1, ZMIZ1, PTP4A3, CHD7,
TCF7L1, VEZF1, JUND, EIF4B, AHNAK, FOXK1, TGIF1, TCF7L2, ARID1A, SOCS3, MXD1, MYO18A, MYC, IRF2BP2, CDKN1A, POLR1G, MNT, DNMT3A, VEGFA, SMARCC2, ZBTB7A, MPRIP, CHD3, MEF2D, ZMYND8,
CHD2, SRRM2, NFE2L1, CSAD, ETS2, NDST1, RCC2, ERBIN, YWHAZ, DUSP12, GTF2I, BCL9L, TSC22D1, MAP4K4, NLRP6, SOX4, CITED2, MAP3K1, DDR2, RAPGEF1, KMT2C, CDKN1B, MTCH1, PPP1R15B, RERE,
ID3, ELF2, MELTF, NFIC, SOCS2, BRD2, MAX, KAT6B, RUNX1, LCOR, EZH2, KLF9, ARHGEF12, GIGYF1, GNPDA1, FAM117B, LENG8, ZFP36, SMAD3, EP300, KLHL24, MXI1, CIRBP, RARA, HECA,
EIF1, RBFOX2, ADNP, TCF12, TMPO, MRPS7, H3-3B, MLXIP, MXD4, CCNG2, POLR1B, TET2, RFX5, NAV2, TEAD1, HIVEP2, DUSP6, ARRB1, PITRM1, FLNB, HOOK1, KLF4, KMT2B, AURKB, MKNK2,
TEF, EPC1, GDF15, MCL1, PIK3IP1, DST, FGFR1, HBP1, PHF21A, MACF1, ATP2A2, TNRC6C, HNRNPH1, MARCKSL1, NFYA, FBXL20, PLEC, PPARA, NEDD4L, CFLAR, DDOST, PURB, PDCD4, PTBP1, IQSEC1,
SLC38A1, TNS1, CCNL2, WNK1, NFIX, YPEL2, CBX5, CALCOCO1, ELK4, BMF, CUX1, ZBTB4, RHOB, NUFIP2, KDM5B, IGF1R, ETS1, NR1D2, PBX1, NPPC, UBC, MARCKS, PGAP3, ATF4, RARG,
HNRNPA1, ATXN7L3B, TRIM8, ARHGEF2, TNRC18, CCND1, FASN, SMIM29, EEF2K, SLC2A1, PDE4DIP, TPM3, MAT2A, KAT6A, MECP2, KAT7, IRF1, PIK3R1, SREBF2, YY1, OGT, MYH9, IP6K1, RPL14, PHF12,
BRD3, AFF1, TET3, TSC22D3, UTRN, GATD3, FANCA, LIFR, KLF7, MSI2, DDX17, NAV1, PNISR, SIRT1, MYO1E, SRSF1, NBR1, LIMA1, AKT3, SMG7, PRNP, MCM2, ID2, PCBP2, BCL6,
EFNA2, BACH2, PNRC1, RBPJ, TNS3, NCOA1, PITPNC1, NIPBL, RXRA, GSE1, MDM4, MRTFA, RPRD2, ACTB, PHC1, PUM2, ZBTB20, TBL1XR1, LPIN1, SLC20A1, SRSF10, WDFY3, ZCCHC14
